Organism: Rattus norvegicus
Source: Gene Ontology annotations
Aspect: molecular function
Evidence codes: IBA biological aspect of ancestor; IDA direct assay; IEA electronic annotation; ISO sequence orthology; ISS sequence or structural similarity

Genes annotated directly (2):
- Pdxk: enables, IDA PMID:2988502; IEA; ISS; IBA; 1 more
- Pdxkl1: enables, IDA PMID:2988502; IEA; ISS; IBA; 1 more

GO term: pyridoxal kinase activity
Catalysis of the reaction: ATP + pyridoxal = ADP + pyridoxal 5'-phosphate.
Identifier: GO:0008478
Parent terms: is a kinase activity; is a phosphotransferase activity, alcohol group as acceptor
